# Phosphinic acid

Organism: Homo sapiens
Source: DSigDB
Evidence: text mining of abstracts

Genes named with it (1):
- SLC6A3 (solute carrier family 6 member 3): PMID 22319197, 21807068, 22129594, 21632868, 21632868, 22564442
